Organism: Arabidopsis thaliana
Source: Gene Ontology annotations
Aspect: biological process
Evidence codes: IBA biological aspect of ancestor; IEA electronic annotation; IMP mutant phenotype

Genes annotated directly (1):
- CYN (cyanase): acts upstream of or within, IMP PMID:21494323 | involved in, IEA; IBA

GO term: cyanate catabolic process
The chemical reactions and pathways resulting in the breakdown of cyanate, NCO-, the anion of cyanic acid.
Identifier: GO:0009440
Synonyms: cyanate breakdown; cyanate catabolism; cyanate degradation
Parent terms: is a catabolic process
